GO term: pyruvate transmembrane transporter activity
Species: Dictyostelium discoideum
Database: Gene Ontology annotations
Description: Enables the transfer of pyruvate, 2-oxopropanoate, from one side of a membrane to the other.
Identifier: GO:0050833
Parent terms: is a monocarboxylic acid transmembrane transporter activity
Aspect: molecular function
Evidence codes: IBA biological aspect of ancestor

Genes annotated directly (2):
- DDB_G0267508 (UPF0041 family protein): enables, IBA
- DDB_G0268478 (UPF0041 family protein): enables, IBA
